Organism: Homo sapiens
Source: Harmonizome

## detection of wounding
The series of events by which an injury stimulus is received and converted into a molecular signal. (Gene Ontology, GO_0014822)
Genes: FOXF1

## cristae formation
The assembly of cristae, the inwards folds of the inner mitochondrial membrane. (Gene Ontology, GO_0042407)
Genes: AFG3L2, CHCHD6, LETM1, OMA1, TAFAZZIN

## regulation of muscle filament sliding
Any process that modulates the frequency, rate or extent of muscle filament sliding. (Gene Ontology, GO_0032971)
Genes: MYBPC3, MYLK2, TNNC1

## immortalization of host cell
The modification of a host cell into an immortal cell line as a consequence of infection. The host is defined as the larger of the organisms involved in a symbiotic interaction. (Gene Ontology, GO_0020021)
Genes: TYMS

## receptor transactivation
The process in which a receptor is activated by another receptor. Receptor transactivation can occur through different mechanisms and includes cross-talk between signaling pathways where one receptor activates a receptor for a different ligand, and also activation of subunits within a receptor oligomer. (Gene Ontology, GO_0035624)
Genes: ADAM17, ADRA2A, ADRA2B, ADRA2C, NCOA3

## immature b cell differentiation
The process in which a precursor cell type acquires the specialized features of an immature B cell. (Gene Ontology, GO_0002327)
Genes: ABL1, ATP11C, FNIP1, KIT, LRRC8A

## positive regulation of melanosome transport
Any process that activates or increases the frequency, rate or extent of melanosome transport. (Gene Ontology, GO_1902910)
Genes: CDH3

## urate homeostasis
Any process involved in the maintenance of an internal steady state of urate within an organism or cell. (Gene Ontology, GO_1903118)
Genes: OIT3

## sterol import
The directed movement of a sterol into a cell or organelle. Sterols are steroids with one or more hydroxyl groups and a hydrocarbon side-chain in the molecule. (Gene Ontology, GO_0035376)
Genes: APOA1, LDLR, SCARB1

## protein demalonylation
The removal of a malonyl group (CO-CH2-CO), from an amino acid residue within a protein or peptide. (Gene Ontology, GO_0036046)
Genes: SIRT5

## positive regulation of androgen secretion
Any process that activates or increases the frequency, rate or extent of androgen secretion. (Gene Ontology, GO_2000836)
Genes: NKX3-1, TMF1

## extracellular vesicular exosome assembly
The aggregation, arrangement and bonding together of a set of components to form an extracellular vesicular exosome, a membrane-bounded vesicle that is released into the extracellular region by fusion of the limiting endosomal membrane of a multivesicular body with the plasma membrane. (Gene Ontology, GO_0071971)
Genes: CD34

## regulation of choline o-acetyltransferase activity
Any process that modulates the frequency, rate or extent of choline O-acetyltransferase activity. (Gene Ontology, GO_1902769)
Genes: SORL1

## trypsinogen activation
The proteolytic processing of trypsinogen to the active form, trypsin. (Gene Ontology, GO_0032023)
Genes: CUZD1

## positive regulation of centrosome duplication
Any process that increases the frequency, rate or extent of centrosome duplication. Centrosome duplication is the replication of a centrosome, a structure comprised of a pair of centrioles and peri-centriolar material from which a microtubule spindle apparatus is organized. (Gene Ontology, GO_0010825)
Genes: PLK4, ROCK2, VPS4B

## astrocyte cell migration
The orderly movement of an astrocyte, a class of large neuroglial (macroglial) cells in the central nervous system, the largest and most numerous neuroglial cells in the brain and spinal cord. (Gene Ontology, GO_0043615)
Genes: APCDD1, CCL2, CCL3, HEXB, MMP14, SCRIB

## chylomicron assembly
The aggregation and arrangement of proteins and lipids in the intestine to form a chylomicron. (Gene Ontology, GO_0034378)
Genes: PLAGL2

## positive regulation of female receptivity
Any process that activates or increases the receptiveness of a female to male advances. (Gene Ontology, GO_0045925)
Genes: NCOA1, OXT, THRA

## polysaccharide localization
Any process in which a polysaccharide is transported to, or maintained in, a specific location. (Gene Ontology, GO_0033037)
Genes: CHST11

## synaptic vesicle uncoating
The removal of the protein coat on a synaptic vesicle. (Gene Ontology, GO_0016191)
Genes: SYNJ1

## negative regulation of mononuclear cell migration
Any process that decreases the rate, frequency or extent of mononuclear cell migration. Mononuclear cell migration is the movement of a mononuclear cell within or between different tissues and organs of the body. (Gene Ontology, GO_0071676)
Genes: BMP5, SLIT2

## ribonucleoprotein complex import into nucleus
The directed movement of a ribonucleoprotein complex from the cytoplasm to the nucleus. (Gene Ontology, GO_0071167)
Genes: NOP58, TGS1

## extracellular amino acid transport
The directed extracellular movement of amino acids. (Gene Ontology, GO_0006860)
Genes: SLC1A5

## wybutosine biosynthetic process
The chemical reactions and pathways resulting in the formation of wybutosine, 3H-imidazo[1,2-alpha]purine-7-butanoic acid, 4,9-dihydro- alpha-[(methoxycarbonyl)amino]- 4,6-dimethyl-9-oxo- 3-beta-D-ribofuranosyl methyl ester, a modified nucleoside found in some tRNA molecules. (Gene Ontology, GO_0031591)
Genes: TYW5

## cop9 signalosome assembly
The aggregation, arrangement and bonding together of a set of components to form a COP9 signalosome. (Gene Ontology, GO_0010387)
Genes: TESPA1, WNT3A

## positive regulation of protein autoubiquitination
Any process that activates or increases the frequency, rate or extent of protein autoubiquitination. (Gene Ontology, GO_1902499)
Genes: LRRK2, MTA1

## lateral inhibition
Signaling between cells of equivalent developmental potential that results in these cells adopting different developmental fates. An example is the suppression by cells with a particular fate of the adoption of the same fate by surrounding cells. (Gene Ontology, GO_0046331)
Genes: HES1

## galactosylceramide catabolic process
The chemical reactions and pathways resulting in the breakdown of galactosylceramides, any compound formed by the replacement of the glycosidic hydroxyl group of a cyclic form of galactose by a ceramide group. (Gene Ontology, GO_0006683)
Genes: GALC

## regulation of blood vessel remodeling
Any process that modulates the rate, frequency or extent of blood vessel remodeling, the reorganization or renovation of existing blood vessels. (Gene Ontology, GO_0060312)
Genes: CST3, FLT4, HRG, TGFB1, TMBIM1

## intracellular ph elevation
Any process that increases the internal pH of a cell, measured by the concentration of the hydrogen ion. (Gene Ontology, GO_0051454)
Genes: CFTR, CLN3, NOX1, SLC26A3, SLC26A6


Collection: GO Biological Process Annotations 2015
